Organism: Homo sapiens
Source: Harmonizome dataset Pathway Commons Protein-Protein Interactions
Set type: interacting protein
Association: protein-protein associations from low-throughput or high-throughput protein-protein interaction data
Measurement: association by data aggregation

Genes (21):
- E2F1 (E2F transcription factor 1)
- CUL2 (cullin 2)
- UBC (ubiquitin C)
- POP1 (POP1 ribonuclease P/MRP subunit)
- APP (amyloid beta precursor protein)
- COPS6 (COP9 signalosome subunit 6)
- EPB41L1 (erythrocyte membrane protein band 4.1 like 1)
- RPP38 (ribonuclease P/MRP subunit p38)
- CUL4B (cullin 4B)
- UBE2O (ubiquitin conjugating enzyme E2 O)
- HSPB1 (heat shock protein family B (small) member 1)
- RPP30 (ribonuclease P/MRP subunit p30)
- SART3 (spliceosome associated factor 3, U4/U6 recycling protein)
- RPP25 (ribonuclease P/MRP subunit p25)
- NRF1 (nuclear respiratory factor 1)
- VASP (vasodilator stimulated phosphoprotein)
- SNRPN (small nuclear ribonucleoprotein polypeptide N)
- SMN2 (survival of motor neuron 2, centromeric)
- ATG12 (autophagy related 12)
- POLA2 (DNA polymerase alpha 2, accessory subunit)
- RPP40 (ribonuclease P/MRP subunit p40)

Set: POP7
processing of precursor 7, ribonuclease P/MRP subunit (S. cerevisiae).  (NCBI Entrez Gene Database, 10248)
Link: http://www.ncbi.nlm.nih.gov/gene/10248
